BNC2 (basonuclin zinc finger protein 2)
Homo sapiens, ChEA3 tissue library, cervix

Content: genes co-expressed with the factor in samples of this tissue

Co-expressed genes (300):
JAM3, ZNF853, SERP2, ZNF502, GSTA4, PURG, MAGED4B, GJA1, ALDH1A1, MAGED4, APBB1, ZNF711, RNF144A, HPSE2, CLIP3, HSD17B14, NR2F1, ZEB1, DIXDC1, PCDHB5, AMOT, METTL24, SLIT2, PDZRN3, ZNF521,
LRFN5, RSPO1, CYS1, CRYM, PLPP4, FRZB, TMEM150C, LRCH2, NDN, MAP1A, ZFHX4, TMEFF1, FNDC4, ZNF454, RAB9B, NAP1L3, GSC, THY1, GRIA3, TMEM132D, HYDIN2, COL11A1, CNRIP1, SGCD, HEPH,
RASL12, GNA14, STON1, MAP6, COL14A1, OLFML3, FGF20, HOXD13, MTCL3, MFAP5, TMSB15A, ADAM23, FAP, MAPK10, GNG8, PCDHGA4, RP11-578F21.10, LRRTM1, FMOD, MEX3B, NLGN1, FAM90A11, PNMA8B, PCDHGA3, DCAF12L2,
ABCA9, ACSS3, GPRASP2, CNTNAP3P1, EMILIN1, ISLR, CTSO, RET, BRINP1, WT1, PCDHA6, AXIN2, SELENOP, ADAM33, SNCA, KCND2, CLIC4, CPXM1, XG, PAMR1, SPON2, SNCAIP, CCDC178, RP11-974F13.1, DOK5,
BACE1, SYNPO2, LUM, C1QTNF7, MEGF10, MMP2, SALL1, PCDHGB7, TEK, ASAP3, SPHKAP, CDO1, PCDHGA12, CTSK, COL24A1, SGIP1, DCN, HFM1, MAP1B, LRRTM3, ZCCHC24, DPP4, SNAP91, UCHL1, FAM131B,
VAT1L, PTGDR, MEIS3, ABCA6, C1S, TMEM35A, SOX5, HOXD12, ANGPTL2, BEND6, C8orf48, SULF1, RHOJ, AKAP19, FAM162B, RP11-703I16.3, ZNF135, TUBA1A, TCEAL2, CALD1, EFEMP2, PCDHGB4, HSPB6, LOC100421166, TMEM252,
MGP, ST8SIA2, PROS1, TMEM204, SERPING1, NEFM, ADGRL4, ANKRD35, TCEAL7, PCDHB3, PCDHA7, PRRX1, WNT2, PTN, C14orf132, TMOD1, RP11-566K19.5, IL17RD, CTHRC1, MICU3, GPRASP1, USP9YP21, CH17-472G23.1, PTGFR, PKD2,
RECK, LTBP2, TMEM200A, NPTX2, RP11-798K23.5, TECTA, DPYSL4, CYBRD1, NR2F2, RBM24, JCAD, PCDHA3, TMEM215, SNX9, SMARCA1, TRHDE, PRR16, TRPA1, MRAS, ETV1, EML1, SFRP1, SERPINF1, CYP39A1, FGF7,
PKIG, OR13E1P, GTF2IP4, PARVA, CNTN4, GPC6, RXFP1, MAGEH1, SSC5D, MDK, COL1A2, APPL2, MXRA8, FIBIN, LRRC66, C1QTNF5, LRRC17, COL6A3, AEBP1, ALDH1A2, MITF, MFAP4, LL0XNC01-240C2.1, GOLGA6L5P, MAGED1,
TBC1D3E, TPST1, PCDHGB2, OSBPL1A, DCHS1, SOX4, CTTNBP2, TENM4, RBMXP4, SYT11, C19orf18, XPNPEP2, THBS2, KDR, NID1, KCNH8, MAGEL2, C1R, PCDHGA2, STMN2, EDA2R, GPNMB, NIPAL2, TIMP2, MIMS2,
VIM, KCNK2, KANK2, SLC40A1, ASTN1, PBXIP1, TSPAN9, CD248, ZMAT4, BCL2L10, MSRB3, CEMIP, PNMA6A, HSPB2-C11orf52, CATSPERT, SOBP, CDK19, ESR1, TRO, PRKAR2B, EPS8, KIAA1755, SLC2A10, POMC, COL6A2,
KCNC1, CCL11, PCDHB7, LCNL1, PDGFRA, SH3PXD2B, DIP2C, POSTN, PCDHGA11, LRRN1, NFASC, LRRN4CL, MMP16, CORO2B, PDGFD, PAM, ID4, COL21A1, HOXA13, CDH11, ADCY8, NPR2, KLF17P2, FYCO1, PCDH18
